Vitamin A Deficiency
Mus musculus, SMPDB, Enrichment Map gene sets

Identifier: SMP0000336
Note: members projected from human orthologs

Genes (31):
Aldh1a1, Aldh1a2, Awat1, Bco1, Cyp26a1, Cyp2a5, Cyp2b10, Cyp3a13, Cyp3a16, Cyp3a57, Dgat1, Dhrs3, Dhrs4, Dhrs9, Dnajb11, Erp29, Hspa5, Hyou1, Lrat, Pdia2, Pdia4, Pdia6, Ppib, Rdh11, Rdh12,
Rdh16f2, Rdh8, Retsat, Rpe65, Sdf2l1, Ugt1a1
